Experiment (factor, PMID, method, cell type, species): MYC 22102868 CHIPSEQ BL HUMAN
Species: Homo sapiens
Database: ChEA3, literature ChIP-seq library
Content: genes bound by the factor in one published ChIP-seq study

Putative targets (625):
ABHD6, ABI3, ACBD5, ACSF3, ACTL8, ACY1, ACY3, ADAR, ADCY3, ADCY7, ADIPOR2, ADK, ADNP, ADORA2A, AHSA1, AK3, AKAP8, AKAP8L, ALDH3B2, AMN, ANKLE1, ANKRD23, ANKRD28, ANKRD60, ANP32A,
ANP32B, AP1M2, AP3M2, AP4M1, ARFGAP2, ARHGAP45, ARID1A, ARID2, ARID3A, ARIH1, ARPC1B, ARPC5L, ARRDC2, ASB2, ATG16L2, ATP2A2, ATXN2L, AUTS2, AZIN1, BACH1, BAP1, BAZ1A, BCAS4, BCL11A, BCL7A,
BCOR, BEND3, BEND4, BICD1, BICD2, BID, BLNK, BMF, BOD1, BRIX1, BTF3, CA5BP1, CABIN1, CACYBP, CALCOCO1, CALD1, CALM2, CALML6, CALR, CAMK1D, CAPN10, CAPNS1, CAPRIN1, CBFA2T3, CBFB,
CBX6, CCAR2, CCDC69, CCDC88C, CCDC97, CCM2, CD164, CD22, CD79B, CDC25A, CDCA4, CDK10, CDT1, CENPM, CHAC1, CHD2, CHD3, CHID1, CHRAC1, CIITA, CIRBP, CLCN4, CLEC16A, CLN6, CLPTM1L,
CNBP, CNOT8, CORO1A, CORO2B, COTL1, COXFA4L2, CRYBG1, CSK, CSRNP1, CTCF, CTDSP1, CUL1, CUX1, CXXC5, CYBA, CYC1, DALRD3, DAZAP1, DCAF11, DCAF13, DCAF17, DCAF5, DCAKD, DCLRE1C, DCP1B,
DDIT4, DDX19A, DDX39A, DGKD, DHRS12, DIDO1, DIPK1A, DIS3L, DLEU1, DLEU2, DNAJA2, DNAJB12, DNAJC10, DPYSL2, DTX1, DUSP28, E2F1, E2F3, E2F5, EBF1, EDC4, EEA1, EEF2, EFNA3, EGLN2,
EGR1, EIF2B5, EIF4A1, EIF5B, ELOVL6, EML2, EMP3, ENG, ENTR1, ENTREP3, EP400P1, EPB41, EPS15L1, ERCC1, ERH, ESD, ESPNL, ESR2, ESRRA, ETS1, ETV6, EXOSC2, FAM163B, FAM78A, FAR1,
FASN, FBXO31, FCRLB, FERMT3, FHIT, FKBP2, FKBP5, FLI1, FNBP4, FOXK2, FOXN2, FOXO3, FTL, GALK1, GALNT14, GAPDH, GATAD2A, GATD1, GDF15, GDI2, GINS3, GLCCI1, GLI1, GLIS2, GNA13,
GNAZ, GNB1, GOLIM4, GORASP2, GOT2, GPCPD1, GPI, GPR17, GPR68, GRID1, GRINA, GRK2, GRSF1, GSE1, GTF2I, HDAC7, HES1, HIVEP2, HLA-DOA, HMGA1, HMGN4, HNRNPAB, HNRNPD, HNRNPF, HNRNPL,
HP1BP3, HPDL, HSP90AB1, HSPA8, HSPE1, ICAM1, ICAM2, ID1, IGF2BP1, IGF2BP3, IGLC7, IL21R, ILDR1, ILF3, INSR, IPMK, IPO7, IQSEC1, IRF2BP2, IRS1, IVNS1ABP, JADE2, JTB, JUNB, KAT6A,
KDM2B, KDM4B, KDM6B, KDM8, KHSRP, KIF2A, KLF10, KLF12, KLF13, KLF16, KLHDC4, KMT2A, KPNA2, KPNB1, KREMEN2, LAPTM5, LASP1, LDB1, LEF1, LIG3, LIG4, LIMD2, LIME1, LIMK1, LINC02580,
LMAN1L, LMNB1, LMNB2, LRFN4, LRIG1, LRRC34, LRRC8D, LRRFIP1, LSM14A, LSM14B, LUC7L2, LY9, LYL1, LYPLA1, LYRM7, MAD1L1, MAD2L1BP, MALAT1, MAP2K3, MAT2A, MAU2, MAZ, MBLAC2, MBTPS1, MCFD2,
MCRIP1, MEAK7, MEF2D, MEIS2, MEMO1, MEX3C, MFNG, MGA, MIEF1, MKLN1, MLLT6, MMP23B, MNT, MOB3A, MPG, MPND, MRPL34, MRPL36, MRPL48, MTMR4, MYBL2, MYCBP2, MYH9, MYL11, MYL6B,
MYNN, NAA40, NAP1L1, NARS1, NBEAL2, NCOR2, NDUFV2, NEIL1, NEK6, NFATC1, NFATC2, NFATC3, NFKB2, NFKBIA, NFRKB, NFX1, NINJ1, NIPA2, NPHP4, NPM1, NR1D1, NR4A3, NRN1, NSMF, NT5M,
NUMBL, NUP210, OAZ1, ODC1, OR1D5, ORAI1, ORAI2, OTULIN, PA2G4, PABPC1, PARK7, PATZ1, PAX5, PCBD2, PCK2, PDCD7, PDE4A, PDE8A, PER1, PFN1, PGPEP1L, PHPT1, PIGX, PIK3AP1, PIK3C2B,
PIM3, PIP4K2B, PISD, PITPNC1, PLCG2, PMF1, PMS2P3, PMVK, POLR1D, POLR2H, POU2F2, PPARGC1B, PPCDC, PPIA, PPIF, PPIL1, PPM1A, PPP1R9B, PPP2R5C, PPP5C, PPP6R1, PRCC, PRDM2, PRELID3A, PRR7,
PRRC2B, PTBP1, PTDSS2, PTGES3, PTMA, PTPN7, PTPRA, PUS1, PUS7, QSER1, QSOX2, RAB11A, RAB21, RAB35, RAB40C, RAB8A, RAD23B, RAI1, RALY, RAN, RASGRP2, RASSF1, RASSF2, RBFOX2, RBM38,
RCBTB2, RFTN1, RFX7, RGS10, RGS14, RGS16, RHBDF2, RHOF, RHOH, RILPL2, RIMS3, RINL, RNF121, RNF138, RNF166, RNF168, RNF187, RNF44, RNU2-1, RNU6-1, RO60, RPL18AP3, RPL19, RPL7P3, RPRD2,
RPS12, RPS14, RPS19BP1, S1PR2, SBNO1, SCAF11, SCAMP4, SCARB1, SCARNA6, SCYL1, SEC13, SEC24D, SEH1L, SELPLG, SERBP1, SETD7, SFPQ, SFT2D3, SH2B2, SHISAL2A, SIK1, SLC17A9, SLC1A5, SLC25A19, SLC25A22,
SLC25A36, SLC25A38, SLC25A39, SLC29A1, SLC2A1, SLC33A2, SLC35E1, SLC38A2, SLC39A13, SLC39A3, SLC43A1, SLC43A3, SLC6A6, SLC6A9, SLC9A1, SMAD2, SMAD3, SMAD7, SMARCA4, SMARCC1, SNHG5, SNORD60, SNX22, SNX32, SON,
SOX12, SPAG4, SPIB, SREBF1, SRM, SRSF1, SSBP4, ST14, ST20, STAG1, STAT6, STIP1, STT3A, SYF2, SYK, SYNCRIP, SYNGAP1, SYVN1, TAF1C, TARBP1, TBC1D14, TBC1D22A, TBL1XR1, TCF25, TCF3,
TCL6, TENT4A, TERT, TESK1, TEX19, TFAP4, TGDS, TGFB1, TGFBRAP1, THAP9, TIAL1, TIMCCP1, TLE3, TLR9, TMC8, TMED10, TMEM123, TMEM131L, TMEM161A, TMEM198, TMEM39A, TMSB4XP6, TNFRSF13C, TNFRSF14, TNIP2,
TNPO2, TOB2, TOLLIP, TPCN1, TRABD, TRAF3IP2, TRAF4, TREX1, TRIB1, TRIB3, TRIM14, TRIM41, TRMU, TSNARE1, TSSC4, TUBA1B, TUBA1C, TUBB, TUBB2B, TUBB3, TUT1, TXNRD2, TYSND1, UBALD2, UBE2N,
UBR4, UBTF, UCP2, UFSP1, UNC93B1, USP15, USP22, USP3, USP6NL, USPL1, VOPP1, VPS26C, VPS37B, WBP2, WBP4, WNT10A, XPO1, XPO6, XPOT, XYLT1, YBX1, ZBTB10, ZBTB7A, ZBTB7B, ZC3H10,
ZC3H3, ZC3H4, ZC3H6, ZC3H7B, ZCCHC2, ZCCHC3, ZDHHC14, ZFP36, ZFP36L2, ZFPM1, ZHX2, ZNF236, ZNF250, ZNF282, ZNF337, ZNF367, ZNF395, ZNF425, ZNF524, ZNF639, ZNF696, ZNF736, ZNF787, ZNF804A, ZNF860
